Organism: Mus musculus
Source: MSigDB 2026.2.Mm, GO biological process

Members (13):
Adcy8 App Cbln1 Fmr1 Gnal Grid2 Iqsec2 Kcnb1 Mapt Ntrk2 Pirb Ppp1r9a Stau2

Set: GOBP_POSITIVE_REGULATION_OF_LONG_TERM_SYNAPTIC_DEPRESSION
positive regulation of long-term synaptic depression
Exact source: GO:1900454
